# Dystonia 11

Organism: Homo sapiens
Source: Enrichr library Rare Diseases AutoRIF ARCHS4 Predictions
Set type: genes associated with a disease
Resource: https://amp.pharm.mssm.edu/geneshot/

Genes (200):
DAB2IP SEPTIN5 CAMK2B APLP1 MTSS2 PCDHGC5 AK5 GABARAPL1 KCNC1 NRXN2 CAMTA2 CEND1 NDRG4 CLIP3 SLC17A7 GABBR1 PRNP MXRA7 FAM163B PKD1 ACAP3 PDZD4 PSD SNAP91 RIMS3
FAM168B PPFIA3 LYNX1 TUBB4A SPTBN2 KIF1A BCL2L2 NDRG2 CPLX1 STX1A SNTA1 PHYHIP SPOCK1 EPB41L1 YWHAG SCN1B DYNLL2 UNC5A PPP2R5B CD81 THY1 KIF1C CPLX2 PI4KA GPC1
SNPH ATP2A2 SPTAN1 PPFIA4 PTPA CDC42BPB VSNL1 ZC3H7B STX1B CHN1 PRKACA ZBTB47 ATP2B2 ATP1A3 CADM3 NCOR2 PRKAR1B SCN4B PACSIN1 DLG4 RAP1GAP SYP SPTBN4 SV2B IDS
SNAP25 SULT4A1 CALM3 BRSK1 TBC1D9B DNM1 MAP1A SCAF1 MAPK8IP1 DIRAS1 SLC22A17 SYNPO LMTK3 GNAO1 DNAJB2 PPP2R2C GAS7 KIF5A DNAJC6 FBXL16 RP5-1187M17.10 PC TPPP NCS1 HPCAL4
ATP2B3 HCN2 MGAT5B NPTXR ARHGEF25 TOLLIP ATN1 ADGRB2 KCNQ2 IGSF8 CTIF RAB6B SCAMP5 ABCA2 KCNJ4 CAMKK2 SLC8A2 SYT7 BSN GDI1 SYN1 STXBP1 DVL1 PPP3R1 EEF1A2
MAPK8IP2 CAMK2A THRA CNTNAP1 DKK3 KCNA2 APP NGEF SPRYD3 KCNJ9 PNMA8B BOK GABRD MAPRE3 GNB1 LGI3 ZNF358 MAP4 MAPK8IP3 WFS1 PIP5K1C TAOK2 NCDN NFE2L1 RAB11FIP5
SYNGR1 SNCB DCTN1 CLPTM1 RAB3A KCNMA1 TSPAN9 FAIM2 RASGRF1 KCNH3 ARHGEF17 FAM131B CD99L2 KLC2 ABR NACC2 SYN2 KCNT1 RUSC2 NRSN2 PLEKHM2 HPCA GIT1 CLSTN3 MAP3K10
ASPNAT ADAM11 TMEM184B GRIN1 CEP170B MPRIP AGAP3 SBF1 MINK1 TMEM151B MTCH1 IQSEC2 RPH3A TNPO2 MEGF8 UNC13A ADORA1 SLC12A5 CA11 SLC6A17 TOM1L2 TMEM63B TEF SLC25A23 MAPK11
